tertiary granule (GO:0070820)
Mus musculus, miEAA, GO Annotations indirect mature

microRNAs (15):
mmu-miR-148a-3p, mmu-miR-148b-3p, mmu-miR-152-3p, mmu-miR-15a-5p, mmu-miR-1933-3p, mmu-miR-1960, mmu-miR-3066-5p, mmu-miR-3097-3p, mmu-miR-329-3p, mmu-miR-362-3p, mmu-miR-434-3p, mmu-miR-453, mmu-miR-717, mmu-miR-7a-5p, mmu-miR-7b-5p
